GO term: regulation of transcription elongation by RNA polymerase II
Species: Saccharomyces cerevisiae S288C
Database: Gene Ontology annotations
Description: Any process that modulates the frequency, rate or extent of transcription elongation, the extension of an RNA molecule after transcription initiation and promoter clearance by the addition of ribonucleotides, catalyzed by RNA polymerase II.
Identifier: GO:0034243
Synonyms: regulation of RNA elongation from RNA polymerase II promoter; regulation of transcription elongation from RNA polymerase II promoter
Parent terms: is a regulation of DNA-templated transcription elongation
Regulates: regulates transcription elongation by RNA polymerase II
Child terms with annotated genes: positive regulation of transcription elongation by RNA polymerase II (68); negative regulation of transcription elongation by RNA polymerase II (2)
Aspect: biological process
Evidence codes: IDA direct assay; IEA electronic annotation; IGI genetic interaction

Genes annotated directly (3):
- FKH1 (forkhead family transcription factor FKH1): involved in, IEA
- SPN1 (transcription factor SPN1): involved in, IGI with DST1 PMID:18086892; IGI with RTF1 PMID:18086892; IGI with SPT4 PMID:18086892
- FKH2 (forkhead family transcription factor FKH2): involved in, IEA

Complexes and other annotated entities (1):
- NineTeen complex: acts upstream of or within, IDA PMID:21576257

Further genes annotated to more specific terms (68):
CDC36 GCN5 CDC39 VPS15 RSC6 MOT2 MED7 GIM3 SOH1 RTF1 SRB2 CET1 RGR1 NOT3 RPH1 DST1 CAF130 JHD1 PAF1 KIN28 NAP1 NPL3 SRB6 XRN1 CCR4
SPT5 TFG1 LEO1 NOT5 GIM5 EAF3 PFD1 NUT1 SGV1 SRB5 PGD1 EAF7 ASF1 SRB4 PDP3 VPS34 HMT1 MED6 CSE2 MED1 CDC73 SRB7 SPT6 MED2 YNG1
CAF40 NUT2 MED11 YKE2 GAL11 MED8 RAT1 EAF5 RPT6 POP2 SPT4 ROX3 SIN4 SUB1 CTK1 MED4 ESA1 RPT4
